Organism: Homo sapiens
Source: Alliance of Genome Resources disease annotations
Evidence codes: IAGP association of genotype and phenotype

Associated genes (1):
- TRMU (tRNA mitochondrial 2-thiouridylase): implicated, IAGP

Disease: aminoglycoside-induced deafness
A drug-induced hearing loss characterized by hearing loss induced by therapeutic doses of aminoglycoside antibiotics that has material basis in mutation in the mitochondrial genes MTRNR1 or MTCO1 in combination with homozygous mutation in TRMU on chromosome 22q13.31.
Identifier: DOID:0111734
Synonyms: streptomycin-induced deafness; streptomycin ototoxicity
Parent terms: is a drug-induced hearing loss; is a sensorineural hearing loss
